# Beta oxidation of palmitoyl-CoA to myristoyl-CoA

Organism: Homo sapiens
Source: miEAA, miRPathDB Reactome mature

microRNAs (2):
hsa-miR-124-3p, hsa-miR-615-3p
